Organism: Caenorhabditis elegans
Source: Alliance of Genome Resources disease annotations
Evidence codes: IEA electronic annotation

Associated genes (27):
- let-607 (CREB-H transcription factor homolog let-607): marker via orthology, IEA based on CREB3L4 (Hsa)
- ver-3 (Tyrosine-protein kinase receptor ver-3): marker via orthology, IEA based on KDR (Hsa), Kdr (Rno)
- tsp-6 (Tetraspanin): implicated via orthology, IEA based on CD9 (Hsa)
- paqr-2 (Adiponectin receptor protein): implicated via orthology, IEA based on ADIPOR1 (Hsa)
- akt-2 (Serine/threonine-protein kinase akt-2): implicated via orthology, IEA based on AKT1 (Hsa), AKT2 (Hsa), AKT3 (Hsa)
- paqr-1 (Adiponectin receptor protein 1;Progestin and adipoQ receptor-like protein 1): implicated via orthology, IEA based on ADIPOR1 (Hsa)
- mpk-1 (Mitogen-activated protein kinase mpk-1): implicated via orthology, IEA based on MAPK1 (Hsa)
- tpa-1 (Protein kinase C-like 1): marker via orthology, IEA based on Prkcq (Rno)
- let-756 (Protein let-756): implicated via orthology, IEA based on FGF2 (Hsa)
- sem-5 (Sex muscle abnormal protein 5): implicated via orthology, IEA based on GRB2 (Hsa)
- pvf-1 (Platelet-derived growth factor (PDGF) family profile domain-containing protein): marker via orthology, IEA based on PDGFA (Hsa)
- pamn-1 (putative peptidylglycine alpha-hydroxylating monooxygenase): marker via orthology, IEA based on PAM (Hsa)
- mek-2 (Dual specificity mitogen-activated protein kinase kinase mek-2): implicated via orthology, IEA based on Map2k1 (Rno)
- age-1 (Phosphatidylinositol 3-kinase age-1): implicated via orthology, IEA based on PIK3CB (Hsa)
- pat-4 (Integrin-linked protein kinase homolog pat-4): marker via orthology, IEA based on ILK (Hsa)
- cyb-1 (G2/mitotic-specific cyclin-B1): marker via orthology, IEA based on CCNB1 (Hsa)
- ver-1 (Protein ver-1): marker via orthology, IEA based on KDR (Hsa), Kdr (Rno), PDGFRA (Hsa)
- sta-1 (Signal transducer and activator of transcription 1): implicated via orthology, IEA based on STAT1 (Hsa)
- pgal-1 (putative peptidyl-alpha-hydroxyglycine alpha-amidating lyase pgal-1): marker via orthology, IEA based on PAM (Hsa)
- ver-4 (Tyrosine-protein kinase receptor ver-4): marker via orthology, IEA based on KDR (Hsa), Kdr (Rno)
- jun-1 (BZIP domain-containing protein;Transcription factor jun-1): marker via orthology, IEA based on JUN (Hsa)
- daf-2 (Insulin-like receptor subunit beta;Protein kinase domain-containing protein;receptor protein-tyrosine kinase): implicated via orthology, IEA based on IGF1R (Hsa), INSR (Hsa), Igf1r (Rno)
- cyb-2.2 (Cyclin N-terminal domain-containing protein): marker via orthology, IEA based on CCNB1 (Hsa)
- amph-1 (Amphiphysin): implicated via orthology, IEA based on BIN1 (Hsa)
- akt-1 (Serine/threonine-protein kinase akt-1): implicated via orthology, IEA based on AKT1 (Hsa), AKT2 (Hsa), AKT3 (Hsa)
- lin-45 (Raf homolog serine/threonine-protein kinase): implicated via orthology, IEA based on BRAF (Hsa), RAF1 (Hsa)
- cyb-2.1 (G2/mitotic-specific cyclin-B): marker via orthology, IEA based on CCNB1 (Hsa)

Disease: prostate adenocarcinoma
A prostate carcinoma that derives from epithelial cells of glandular origin.
Identifier: DOID:2526
Synonyms: adenocarcinoma of prostate; prostatic adenocarcinoma
Parent terms: is a prostate carcinoma; is a adenocarcinoma
